# positive regulation of pro-T cell differentiation

Organism: Mus musculus
Source: Gene Ontology annotations
Aspect: biological process
Evidence codes: IMP mutant phenotype

Any process that activates or increases the frequency, rate or extent of pro-T cell differentiation.

Genes annotated directly (1):
- Zbtb1 (zinc finger and BTB domain containing 1): involved in, IMP PMID:22753936

Identifier: GO:2000176
Synonyms: positive regulation of pro-T lymphocyte differentiation
Parent terms: is a positive regulation of T cell differentiation; is a positive regulation of lymphoid progenitor cell differentiation; is a regulation of pro-T cell differentiation
Regulates: positively regulates pro-T cell differentiation
